Organism: Homo sapiens
Source: Enrichr library PFOCR Pathways 2023
Set type: genes read from a pathway figure of a published paper
Resource: https://pfocr.wikipathways.org/

Genes (14):
- CD4 (CD4 molecule)
- JAK2 (Janus kinase 2)
- CIITA (class II major histocompatibility complex transactivator)
- IL4R (interleukin 4 receptor)
- CD58 (CD58 molecule)
- IL13 (interleukin 13)
- CD2 (CD2 molecule)
- IL4 (interleukin 4)
- FOXP3 (forkhead box P3)
- TNF (tumor necrosis factor)
- CCR4 (C-C motif chemokine receptor 4)
- REL (REL proto-oncogene, NF-kB subunit)
- RELB (RELB proto-oncogene, NF-kB subunit)
- STAT6 (signal transducer and activator of transcription 6)

Gene set: PMC6594147 F1
Study: PMC6594147
